# developmental and epileptic encephalopathy 35

Organism: Danio rerio
Source: Alliance of Genome Resources disease annotations
Evidence codes: IEA electronic annotation

A developmental and epileptic encephalopathy characterized by seizure onset in the first months of life, absence of normal development and absence of myelination of early neurological structures that has material basis in homozygous or compound heterozygous mutation in the ITPA gene on chromosome 20p13.

Associated genes (1):
- itpa (inosine triphosphatase (nucleoside triphosphate pyrophosphatase)): implicated via orthology, IEA based on ITPA (Hsa)

Identifier: DOID:0080458
Synonyms: DEE35; early infantile epileptic encephalopathy 35; EIEE35; ITPA-related encephalopathy
Parent terms: is a early infantile epileptic encephalopathy; is a autosomal recessive disease; is a developmental and epileptic encephalopathy
